Set: asymmetric protein localization (GO:0008105)
Species: Caenorhabditis elegans
Database: WormEnrichr library GO Biological Process GeneRIF Predicted zscore
Set type: genes predicted for the term from their co-expression with genes already linked to it

Genes (200):
lst-6, vps-50, npp-3, hmp-1, mig-38, sup-17, hrpr-1, zfp-1, kin-4, baz-2, ubr-5, pqn-87, tmem-131, cdc-25.2, unc-71, tlk-1, R04E5.8, tres-1, K10C3.4, set-16, let-526, hmr-1, unc-34, tol-1, pqn-41,
tsct-2, cbp-1, sax-7, set-19, cmtr-1, apc-17, mep-1, scc-3, fnip-2, dpy-27, sumv-1, unc-70, cls-3, M01B12.4, R09E10.5, phf-10, top-2, Y48G1C.8, rga-9, vab-1, hmp-2, sup-26, snrp-200, Y38C1BA.1, swsn-4,
pole-1, grdn-1, unc-26, lin-36, pqn-59, sma-1, prp-8, gogo-1, mtm-3, ztf-6, lat-1, bet-1, wve-1, sop-3, C50F2.2, ppm-1.D, unc-40, ten-1, smc-4, dcap-2, citk-1, F31A3.5, sur-2, F12F6.1, sax-2,
mcd-1, ddr-2, csk-1, ani-1, ama-1, sam-10, mab-20, Y50D7A.8, mbk-2, jmjd-2, hcp-1, fzr-1, tam-1, sfa-1, gck-4, dpy-22, pqn-20, pqn-15, plx-2, dip-2, apr-1, nhl-2, efn-4, hcp-6, W04A8.6,
sdc-3, cam-1, lron-11, sax-3, magu-1, grld-1, gei-8, ssl-1, igcm-3, swsn-7, par-3, wnk-1, mrck-1, F46H5.4, cnk-1, rbm-26, syd-2, chd-3, dhhc-8, F41H10.3, spat-3, M03C11.3, C32D5.10, icp-1, ccr-4,
smk-1, npp-7, pbrm-1, let-418, src-1, cdh-4, mel-28, rga-4, phkb-1, trpp-9, let-711, rbr-2, dpy-21, magi-1, coh-1, cnt-2, maco-1, trr-1, noca-1, pqn-65, ebax-1, xpo-1, unc-33, egl-27, Y75B8A.6,
set-26, hrpu-1, cip-2A, afd-1, fmi-1, mel-11, C06B8.7, snf-6, C52B9.8, arrd-4, ing-3, srgp-1, bris-1, ceh-44, jac-1, bltp-2, gei-4, unc-84, spc-1, lin-13, H05C05.1, rbc-2, atg-9, chd-7, daf-19,
Y39G10AR.11, ptp-3, attf-3, mtm-5, dpy-28, B0511.12, smc-3, zoo-1, cpt-1, plx-1, pqe-1, nlr-1, gex-2, arid-1, dlg-1, Y77E11A.7, pop-1, let-765, gsox-1, rig-4, pis-1, emb-5, sas-1, crb-1, daf-1
